Organism: Homo sapiens
Source: MSigDB 2026.2.Hs, GO biological process

Members (1887):
AAAS AACS AAK1 ABAT ABCA1 ABCA12 ABCA13 ABCA2 ABCA3 ABCA5 ABCA7 ABCA8 ABCB1 ABCB11 ABCB4 ABCC8 ABCG1 ABCG4 ABHD17A ABHD17B ABHD17C ABI3 ABL1 ABL2 ABLIM3
ACAA2 ACACB ACD ACE2 ACHE ACSL1 ACSL3 ACSL4 ACSL5 ACTB ACTG1 ACTN2 ACTN4 ADAM10 ADAM22 ADAM23 ADAM8 ADAM9 ADCY10 ADCY5 ADCY8 ADCYAP1 ADCYAP1R1 ADGRE2 ADIPOQ
ADORA1 ADORA2A ADORA3 ADRA2A ADRA2B ADRA2C ADTRP AFG3L2 AGR2 AGT AGTR1 AHCYL1 AHI1 AHSG AIMP1 AKAP5 AKAP6 AKAP7 AKAP8L AKT1 AKT2 ALDH7A1 ALDOA ALKBH5 ALOX12B
ALOX15 ALOX5 AMIGO1 AMOTL2 ANG ANGPT1 ANGPTL3 ANGPTL4 ANK2 ANK3 ANKFY1 ANKRD1 ANKRD13A ANKRD13B ANKRD13D ANKRD27 ANO6 ANP32B ANXA1 ANXA13 ANXA2 ANXA2P2 AP1G1 AP2B1 AP2M1
AP2S1 APBB1 APBB3 APC APELA APLN APLNR APOA1 APOA2 APOA4 APOA5 APOB APOC1 APOC2 APOC3 APOD APOE APP APPL1 APPL2 AQP1 AR ARAP1 ARC ARF1
ARF6 ARFGAP1 ARFIP1 ARHGAP1 ARHGAP44 ARHGAP8 ARHGDIA ARHGEF16 ARIH2 ARL6IP1 ARL6IP5 ARPC3 ARPP19 ARRB1 ARRB2 ARV1 ASPH ATAD1 ATF4 ATG13 ATP13A2 ATP1A1 ATP1A2 ATP1B1 ATP1B2
ATP1B3 ATP2A1 ATP2B1 ATP2B4 ATP2C1 ATP5IF1 ATP8A2 ATP8B1 ATP9A ATPSCKMT ATXN2 AURKB AVP AVPR1A AVPR1B AXL AZIN1 AZIN2 AZU1 B2M B3GAT3 BAD BAG3 BAG4 BAIAP3
BAK1 BAP1 BARD1 BCAP31 BCL2 BCL2L1 BDKRB1 BDNF BECN1 BET1L BGLAP BICD1 BIN1 BIRC5 BLK BMAL1 BMP2 BMP2K BMP4 BMP6 BMP8A BMPER BNIP3L BOK BORA
BORCS5 BPIFA1 BRAF BRSK1 BRSK2 BSG BSN BTF3 BTK BYSL C11orf65 C1QTNF1 C1QTNF12 C1QTNF3 C2 C2CD2L C2CD5 C3 C4A C4B C9orf72 CA2 CAB39 CABP1 CACHD1
CACNA1B CACNA1C CACNA1D CACNA1F CACNA2D1 CACNB1 CACNB2 CACNB3 CACNB4 CACNG1 CACNG2 CACNG3 CACNG4 CACNG5 CACNG6 CACNG7 CACNG8 CADPS CADPS2 CALCA CALHM1 CALM1 CALM2 CALM3 CALML3
CALR CALY CAMK1 CAMK1D CAMK2A CAMK2B CAMK2D CAMK2G CAMP CAPN10 CAPN3 CARD10 CARTPT CASK CASP3 CASP6 CASQ1 CASQ2 CASR CAV1 CAV3 CBARP CBL CBLL1 CCDC32
CCDC66 CCDC88A CCKAR CCL19 CCL2 CCL21 CCL3 CCL4 CCL5 CCN3 CCR1 CCR2 CCR7 CCT2 CCT3 CCT4 CCT5 CCT6A CCT7 CCT8 CD14 CD151 CD160 CD177 CD19
CD200 CD22 CD2AP CD300A CD300LF CD33 CD36 CD38 CD4 CD47 CD5L CD63 CD74 CD81 CD84 CDC42 CDC50A CDCA8 CDH1 CDH13 CDH2 CDK1 CDK16 CDK2 CDK5
CDK5RAP3 CDK9 CDKN2A CEACAM1 CEBPB CELA2A CELSR2 CEMIP CENPQ CEP120 CEP128 CEP131 CEP135 CEP250 CEP290 CEP295 CEP72 CERS1 CES1 CETP CFB CFL1 CFP CHD7 CHGA
CHMP2A CHMP3 CHP1 CHP2 CHRM1 CHRNA3 CHRNA4 CHRNA6 CHRNB2 CHRNB4 CIB1 CLASP1 CLASP2 CLDN10 CLDN18 CLDN19 CLDN2 CLDN3 CLEC7A CLIC2 CLIP3 CLN3 CLOCK CLSTN3 CLTC
CLTCL1 CLTRN CLU CNIH2 CNIH3 CNKSR3 CNPY4 CNST COLEC10 COLEC11 COMMD1 COPS9 CORIN CORO2B CPAP CPLANE2 CPLX1 CPLX2 CPLX3 CPLX4 CPSF6 CPT1A CRACR2A CRBN CREB3
CREBBP CREBL2 CRH CRHBP CRHR1 CRHR2 CRIPT CROCC CRP CRY1 CRY2 CRYAA CRYAB CRYZL1 CSK CSNK1E CSNK2A2 CSPG5 CTNNA1 CTNNB1 CTNND1 CTSD CTSS CTTNBP2NL CX3CL1
CXCL10 CXCL11 CXCL12 CXCL9 CXCR3 CYBA CYP19A1 CYP4A11 CYP4F2 CYP51A1 DAB2 DAG1 DAPK1 DBI DBN1 DCANP1 DCP2 DDRGK1 DDX39A DENND10 DENND5B DERL2 DERL3 DGKD DGKQ
DHRS7C DHX36 DHX9 DIAPH1 DISP1 DISP3 DKC1 DKK1 DLG1 DLG4 DLL1 DMAP1 DMD DMTN DMXL2 DNAJA1 DNAJB2 DNAJB6 DNAJC1 DNAJC13 DNAJC5 DNM1L DOC2A DOC2B DOCK2
DOP1B DPH3 DPP10 DPP6 DRC4 DRD1 DRD2 DRD3 DRD4 DSC2 DSG1 DSG2 DSG3 DSP DTNBP1 DTX3L DVL1 DVL3 DYNC1H1 DYNC1I1 DYNC1I2 DYNC1LI1 DYNC1LI2 DYNLL1 DYNLL2
DYNLRB1 DYNLRB2 DYNLT1 DYNLT2B DYNLT3 DYSF DZIP1 DZIP1L ECRG4 ECT2 EDEM1 EDEM2 EDN1 EDN3 EDNRA EEF2K EEPD1 EFCAB7 EFHB EFNA5 EFNB2 EGF EGFR EHD1 EHD2
EHD4 EIF2AK3 EIF4G1 EIPR1 EMD ENPP1 ENSA ENTR1 EP300 EPB41 EPB41L2 EPB41L3 EPHA2 EPHA3 EPHA5 EPHB2 EPO EPPIN EPRS1 ERBB2 ERBB3 ERFE ERLEC1 ERP29 EXOSC10
EXPH5 EZR F2 F2R F2RL1 F2RL3 FABP3 FAM170A FAM3D FAM76B FASLG FBXL20 FBXO45 FBXW7 FCGR1A FCGR1BP FCGR2A FCGR2B FCGR2C FCN1 FCN2 FCN3 FCRL3 FER1L5 FERMT1
FERMT2 FERRY3 FES FEZ1 FFAR1 FFAR2 FFAR3 FFAR4 FGA FGB FGF10 FGF12 FGF13 FGF19 FGF20 FGF21 FGF23 FGG FGR FHL1 FIS1 FKBP1A FKBP1B FKBP1C FLNA
FLOT1 FMR1 FOXA2 FOXO1 FPR2 FRAT1 FRMD4A FXYD1 FXYD2 FXYD3 FXYD4 FXYD5 FXYD6 FXYD6P3 FXYD7 FYN FZD5 FZD9 G6PC2 G6PD GAB2 GABARAP GABBR1 GABRE GAL
GALR1 GAPVD1 GAS1 GAS6 GATA1 GATA2 GATD1 GBP1 GCG GCK GDF9 GDI1 GDI2 GDNF GGCX GH1 GHRH GHRHR GHRL GHSR GIP GIPR GIT1 GJA1 GLUD1
GLUL GNAI1 GNAI2 GNAO1 GNAQ GNAS GNAZ GNB2 GNL3 GNL3L GOLPH3 GOLPH3L GOPC GPC1 GPC2 GPC3 GPC4 GPC5 GPC6 GPD1L GPER1 GPIHBP1 GPLD1 GPM6B GPR137B
GPR143 GPR151 GPR158 GPR35 GPRC6A GPS2 GPSM2 GPX5 GRAMD2A GRB10 GREM1 GRIA1 GRIN1 GRIN2A GRIN2B GRIN2C GRIN2D GRIN3B GRIPAP1 GRK2 GRM2 GRM5 GRM6 GRM7 GRP
GSG1L GSK3A GSK3B GSN GSTM2 GSTO1 GZMB H1-1 HADH HAMP HAP1 HAX1 HCAR2 HCK HCLS1 HCRT HDAC3 HEPH HES1 HFE HGS HHEX HILPDA HIP1 HIP1R
HLA-DRB1 HLA-F HMGB1 HMGCR HNF1A HNF4A HNRNPAB HNRNPU HOMER1 HOMER2 HOMER3 HPCA HPS4 HRAS HRC HSP90AA1 HSP90AB1 HSPA1A HSPA1L HSPA8 HTR1A HTR1B HTR2A HTR2C HTRA2
HUWE1 HYAL2 HYAL3 ICA1 ICA1L ICE1 IDH2 IER3IP1 IFI27 IFNG IFT27 IGF1 IKBKE IL10 IL10RA IL11 IL12A IL12B IL13 IL15 IL15RA IL1A IL1B IL1RAPL1 IL2RB
IL2RG IL4 IL6 IL6R IL6ST ILDR1 ILRUN INCENP INHA INHBA INHBB INPP5F INPP5K INPPL1 INS INSIG1 INSR IPO5 IPO7 IQSEC1 IQSEC2 IQSEC3 IRS1 IRS2 ISCU
ISL1 ITGA2 ITGA3 ITGAM ITGAV ITGB1 ITGB1BP1 ITGB2 ITGB3 ITLN1 ITSN1 IWS1 JAGN1 JAK1 JAK2 JPH1 JPH2 JPH3 JPH4 JUP KAT2B KAT5 KAT7 KCNA2 KCNA5
KCNAB1 KCNAB2 KCNAB3 KCNB1 KCNC1 KCNC2 KCNE1 KCNE2 KCNE3 KCNE5 KCNG1 KCNG2 KCNG3 KCNG4 KCNH2 KCNIP1 KCNIP2 KCNIP3 KCNIP4 KCNJ1 KCNJ11 KCNJ2 KCNK16 KCNK9 KCNMB4
KCNN2 KCNN4 KCNQ1 KCNRG KCNS1 KCNS2 KCNS3 KDM1A KHDC3L KHDRBS1 KIAA0586 KIAA1614 KIF20B KIF5B KISS1 KISS1R KLF7 KLRC2 KMO KRT20 KRT5 LACRT LAMA1 LAMB1 LAMC1
LAMP1 LAMTOR1 LAMTOR5 LARGE1 LARP7 LATS1 LATS2 LCN2 LCP1 LDLRAP1 LEP LEPR LEPROT LETMD1 LGALS13 LGALS3 LGALS9 LGI1 LGI3 LIF LILRA2 LILRA5 LILRB1 LILRB2 LILRB4
LIMK2 LINC01134 LIPG LMAN1 LMAN2 LNCPRESS1 LPAR1 LPAR3 LPCAT3 LPL LRP1 LRP4 LRPAP1 LRRC15 LRRC26 LRRC38 LRRC52 LRRC55 LRRC8A LRRK2 LRSAM1 LYAR LYN LYPLA1 LYPLAL1
LYSET LZTFL1 MACROH2A1 MAD1L1 MAGI2 MAP1A MAP2 MAP2K1 MAP2K2 MAPK1 MAPK3 MAPK8 MAPRE1 MAPT MARK3 MARK4 MASP1 MASP2 MAVS MBL2 MBTPS1 MC5R MCHR1 MCRS1 MCTP1
MCTP2 MCU MCUB MDFIC MDM2 MEAK7 MEF2C MEPCE MERTK MESD MEST MFHAS1 MGAT3 MICAL1 MICALL2 MICU3 MIDN MIEF1 MIEF2 MIF MINK1 MIR1-1 MIR103A1 MIR107 MIR10B
MIR128-1 MIR129-1 MIR130B MIR133A1 MIR133B MIR138-1 MIR143 MIR144 MIR145 MIR146A MIR148A MIR17 MIR181B1 MIR183 MIR185 MIR186 MIR192 MIR199A1 MIR199B MIR19A MIR19B1 MIR200C MIR205 MIR206 MIR208A
MIR208B MIR20A MIR21 MIR210 MIR212 MIR223 MIR24-1 MIR26A1 MIR27A MIR27B MIR29B1 MIR301B MIR302A MIR30C1 MIR30D MIR326 MIR328 MIR33A MIR33B MIR34A MIR34B MIR424 MIR448 MIR451A MIR495
MIR499A MIR508 MIR520B MIR520E MIR613 MIR758 MIR766 MIR873 MIR9-1 MIR93 MKLN1 MLC1 MLLT6 MLXIPL MMD MMD2 MMP14 MMP9 MON2 MPO MPV17L MRAP MRAP2 MRGPRE MRLN
MS4A1 MSN MSR1 MTCL1 MTMR2 MTMR4 MTNR1B MTOR MUL1 MUSK MX2 MYB MYBPC3 MYH10 MYLK MYLK2 MYO18A MYO6 MYOF MYRIP NACA NADK NAXE NCBP2 NCDN
NCKAP1L NDEL1 NDRG4 NEAT1 NECAB2 NEDD4 NEDD4L NEDD9 NEK4 NETO1 NETO2 NEU3 NEUROD1 NEUROG1 NF2 NFE2L2 NFKB1 NFKBIA NGFR NIPSNAP2 NKAIN1 NKAIN2 NKAIN3 NKAIN4 NKD2
NKX2-5 NKX3-1 NKX6-1 NLGN1 NLGN2 NLRP5 NMB NMD3 NMT1 NMU NNAT NOC4L NOS1 NOS1AP NOS2 NOTCH1 NPEPPS NPFF NPM1 NPPA NPPB NPR1 NPSR1 NPVF NPY
NPY2R NPY5R NR0B2 NR1D1 NR1H2 NR1H3 NR1H4 NR4A3 NRBP1 NRBP2 NRDE2 NRG1 NRP1 NRXN1 NSF NSFL1C NSUN2 NTF3 NTSR1 NUMA1 NUMB NUP153 NUP214 NUP58 NUP62
NUS1 NVL OAS2 OAZ1 OAZ2 OAZ3 OCLN OGT OLFM1 OOEP OPHN1 OPN3 OPRD1 OPRK1 OPRM1 OR51E2 ORAI1 ORMDL3 OS9 OSBP OSBPL6 OSBPL8 OSM OSR1 OTOF
OTUD7B OXCT1 OXSR1 OXT P2RX1 P2RX2 P2RX3 P2RX4 P2RX5 P2RX7 P2RY1 P2RY2 P2RY6 P3H1 PACSIN1 PACSIN2 PACSIN3 PAK1 PARD6A PARD6B PARD6G PARK7 PARL PARN PARP1
PARP9 PASK PAX8 PCK2 PCLO PCM1 PCNT PCSK9 PDCD10 PDCD6IP PDE1C PDE4B PDE4D PDE8B PDGFB PDGFRB PDPK1 PDX1 PDZK1 PEA15 PECAM1 PER1 PER2 PGAP1 PGRMC1
PIAS1 PIAS4 PICALM PICK1 PID1 PIK3CA PIK3CB PIK3R1 PIK3R2 PIM1 PIM3 PIN1 PINK1 PINX1 PIP4P2 PIP5K1C PITPNM2 PKD2 PKDCC PKP1 PKP2 PKP3 PLA2G10 PLA2G1B PLA2G2A
PLA2G3 PLA2G4E PLA2G5 PLA2G6 PLA2G7 PLA2R1 PLAA PLCG1 PLCG2 PLD1 PLD2 PLD3 PLD4 PLEKHM2 PLIN2 PLIN3 PLIN5 PLK1 PLK3 PLLP PLN PLPP4 PLS1 PLS3 PLSCR1
PLTP PML PNKD PNOC POFUT2 POFUT3 POFUT4 POLR1A POMC PON1 POPDC1 POU4F2 PPARA PPARD PPARG PPFIA1 PPFIA2 PPIA PPID PPM1F PPP1R21 PPP1R9B PPP2R5A PPP3CA PPP3CB
PPP3CC PPP3R1 PPP3R2 PPT1 PRAP1 PRELID1 PREPL PRKAA1 PRKAA2 PRKACA PRKACB PRKACG PRKAG2 PRKAR1B PRKCA PRKCB PRKCD PRKCE PRKCG PRKCH PRKCI PRKD1 PRKG2 PRKN PRL
PRNP PROM2 PRP4K PRR5L PRRT1 PRRT2 PRSS8 PRTN3 PSEN1 PSEN2 PSMD9 PTCH1 PTEN PTGER1 PTGER3 PTH PTK2B PTPN1 PTPN11 PTPN14 PTPN2 PTPN23 PTPN3 PTPN9 PTPRC
PTPRJ PTPRM PTPRN PTPRN2 PUM2 PXK PYCARD PYHIN1 PYY RAB11A RAB11B RAB11FIP1 RAB11FIP2 RAB11FIP3 RAB11FIP5 RAB14 RAB15 RAB21 RAB23 RAB25 RAB26 RAB27A RAB27B RAB29 RAB2B
RAB31 RAB33B RAB37 RAB38 RAB3A RAB3B RAB3D RAB3GAP1 RAB4A RAB4B RAB5A RAB7A RAB8A RAB8B RAB9A RABEP1 RABGAP1L RAC1 RAC2 RACK1 RALA RALB RAMP3 RAN RANGAP1
RANGRF RAP1A RAP1B RAP1BL RAPGEF3 RAPGEF4 RASL10B RBM10 RBM22 RBM4 RBP4 RDX REPIN1 REST RETN RFX3 RFX6 RGCC RGS2 RGS4 RGS9 RHBDD1 RHBDF1 RHBDF2 RHOG
RHOQ RHOU RIC1 RIC3 RIMBP2 RIMS1 RIMS2 RIMS3 RIMS4 RIN3 RINT1 RIOK2 RIPOR1 RIPOR2 RIT2 RNF139 RNF216 RNF31 RNF4 ROCK1 ROCK2 RPH3A RPH3AL RPL36 RSAD2
RSC1A1 RSL1D1 RSPO1 RTN2 RTN4 RUBCN RUFY1 RUFY2 RUFY3 RUFY4 RXRA RYR2 S100A10 SAA1 SAE1 SAPCD2 SAR1A SAR1B SARAF SCAMP5 SCARB1 SCFD1 SCG5 SCIN SCN10A
SCN1B SCN2B SCN3B SCN4B SCN5A SCP2 SCRN1 SCT SDC1 SDC4 SDCBP SEC13 SEC24A SEC24B SEC24C SEC24D SEC31A SEC31B SELE SELENON SELENOS SELENOT SEMG1 SEPTIN1 SEPTIN12
SEPTIN4 SEPTIN5 SEPTIN8 SERGEF SERPINE1 SESN2 SESTD1 SETD2 SFN SFRP4 SFTPD SGIP1 SGK2 SGSM3 SH3GL3 SH3GLB1 SH3TC2 SHH SHISA5 SHISA6 SIAH3 SIGMAR1 SIK1 SIN3A SIRPA
SIRPB1 SIRPG SIRT1 SIRT3 SIRT4 SIRT6 SIRT7 SIVA1 SLC11A1 SLC12A2 SLC16A1 SLC17A7 SLC17A8 SLC18A3 SLC25A22 SLC25A27 SLC25A5 SLC26A4 SLC26A5 SLC26A6 SLC2A2 SLC30A1 SLC30A6 SLC30A8 SLC31A2
SLC34A1 SLC35F6 SLC38A2 SLC38A3 SLC43A1 SLC43A2 SLC4A8 SLC5A3 SLC6A4 SLC7A5 SLC8A1 SLC8B1 SLC9B2 SLMAP SLN SMAD3 SMAP1 SMCR8 SMPD1 SMPD3 SNAP25 SNAP91 SNAPIN SNCA SNCAIP
SNF8 SNTA1 SNX12 SNX17 SNX3 SNX33 SNX4 SNX9 SOD1 SORBS1 SORL1 SOX11 SOX4 SP100 SPACA3 SPAG5 SPG7 SPHK1 SPHK2 SPI1 SPIDR SPP1 SPTBN1 SPTBN4 SPX
SQSTM1 SRC SREBF1 SREBF2 SRI SRRM3 SSH1 SSTR5 STAC STAC2 STAC3 STAM STAP1 STAT3 STC1 STIM1 STIM2 STIMATE STK11 STK39 STOM STON1 STON2 STRIT1 STX10
STX11 STX18 STX1A STX1B STX3 STX4 STX6 STX7 STXBP1 STXBP2 STXBP3 STXBP4 STXBP5 STXBP6 SUFU SUMO1 SUMO3 SUMO4 SURF4 SUSD4 SV2B SV2C SVIP SWAP70 SYBU
SYK SYN1 SYNGR3 SYT1 SYT10 SYT11 SYT12 SYT13 SYT15 SYT17 SYT2 SYT3 SYT4 SYT5 SYT6 SYT7 SYT8 SYT9 SYTL4 TAC1 TACR1 TACR2 TACR3 TAMALIN TAOK3
TARDBP TAX1BP3 TBC1D20 TBC1D5 TBCK TCAF1 TCAF2 TCF7L2 TCP1 TENM1 TERF1 TERF2 TERT TESC TESK1 TF TFAP2B TFF2 TFR2 TFRC TGFB1 TGFB2 TGFB3 TGM2 THBS1
THY1 TIFAB TLR2 TLR4 TLR9 TM2D3 TM7SF3 TMBIM1 TMBIM6 TMED10 TMED2 TMEM102 TMEM108 TMEM14A TMEM181 TMEM231 TMEM35A TMEM38A TMEM38B TMEM53 TMEM59 TMEM97 TMEM98 TMX1 TNF
TNFAIP6 TNFRSF11A TNFRSF1A TNFRSF1B TNFSF11 TNK2 TNNC1 TOMM7 TOMM70 TOR1A TOR2A TPCN2 TPR TRAF6 TRAPPC12 TRAT1 TRDN TREM2 TRIAP1 TRIB3 TRIM17 TRIM22 TRIM25 TRIM28 TRIM40
TRIM46 TRIM5 TRIM58 TRIM67 TRPA1 TRPC1 TRPC3 TRPC6 TRPM4 TRPM5 TRPV2 TRPV3 TRPV6 TSC2 TSG101 TSPAN18 TSPO TSPOAP1 TTBK2 TTC21B TTC39B TTL TUB TULP1 TUNAR
TYK2 TYROBP UBAC2 UBASH3B UBE2D3 UBE2G2 UBE2J1 UBE2J2 UBE2L3 UBL4B UBL5 UBQLN1 UBQLN2 UBR3 UBR5 UBXN2B UCN UCN3 UCP2 UFL1 UFM1 UHMK1 UNC119 UNC13B UNC13D
UQCC2 USH1G USP17L2 USP36 USP46 USP6 USP7 USP8 UTRN VAC14 VAMP2 VAMP3 VAMP4 VAMP7 VAMP8 VAPA VCL VCP VCPIP1 VDAC1 VEGFA VEGFC VIL1 VIM VIP
VPS11 VPS18 VPS26B VPS28 VPS35 VPS4A VPS4B VRK1 VSTM2A VTI1B VTN WASL WDPCP WDR41 WDR44 WDR54 WFS1 WLS WNK1 WNK2 WNK3 WNK4 WNT3A WNT5A WNT7A
WRAP53 WWP2 WWTR1 XBP1 XCL1 XIRP2 XPO4 XRCC4 YAP1 YIPF5 YJEFN3 YOD1 YRDC YWHAB YWHAE YWHAG YWHAH YWHAQ YWHAZ ZBED6 ZC3H12A ZDHHC2 ZDHHC3 ZDHHC5 ZDHHC7
ZDHHC8 ZFAND1 ZFP36 ZFP36L1 ZFYVE16 ZIC1 ZMYND8 ZNF205 ZNRF1 ZNRF2 ZP3 ZPR1

Set: GOBP_REGULATION_OF_LOCALIZATION
regulation of localization
Exact source: GO:0032879
